Relations of Homo sapiens CTSW in MSigDB transcription factor motif sets, through Pathway Commons

CTSW has its expression controlled by ETS2; ETV4; ETV7.